pyruvate metabolic process
Candida tropicalis MYA-3404, Gene Ontology annotations

The chemical reactions and pathways involving pyruvate, 2-oxopropanoate.

Identifier: GO:0006090
Synonyms: pyruvate metabolism
Parent terms: is a monocarboxylic acid metabolic process
Child terms with annotated genes: glycolytic process (12); pyruvate catabolic process (2)
Aspect: biological process
Evidence codes: IEA electronic annotation

Genes annotated directly (2):
- LAT1 (dihydrolipoyllysine-residue acetyltransferase): acts upstream of or within, IEA
- PDC11 (indolepyruvate decarboxylase 1): acts upstream of or within, IEA

Further genes annotated to more specific terms (14):
- CDC19 (pyruvate kinase)
- CTRG_01907 (SDR family oxidoreductase)
- CTRG_04184 (enolase 1)
- ENO1 (phosphopyruvate hydratase)
- FBA1 (fructose-bisphosphate aldolase)
- GLK1 (glucokinase)
- GPM1 (phosphoglycerate mutase)
- GPM2 (Gpm2p)
- HGT4 (glucose sensor)
- PDA1 (pyruvate dehydrogenase (acetyl-transferring) subunit E1 alpha)
- PFK1 (6-phosphofructokinase subunit alpha)
- PFK2 (6-phosphofructokinase subunit beta)
- PGI1 (glucose-6-phosphate isomerase)
- PGK1 (phosphoglycerate kinase)
